Benzo[e]pyrene
Homo sapiens, DSigDB

Evidence: PubChem bioassay activity

Targets (8):
- AHR (aryl hydrocarbon receptor): AhR Potency (uM) 4.58415 uM; AhR Potency (uM) 7.21369 uM
- ABL1 (ABL proto-oncogene 1, non-receptor tyrosine kinase)
- TNF (tumor necrosis factor): Potency 29.8493 uM
- NFE2L2 (NFE2 like bZIP transcription factor 2): Potency 6.859 uM; Ratio Potency (uM) 28.7182 uM; Potency 60.6957 uM
- RIN1 (Ras and Rab interactor 1)
- AR (androgen receptor): Ratio Potency (uM) 51.5252 uM
- PPARG (peroxisome proliferator activated receptor gamma): Ratio Potency (uM) 56.7134 uM
- NR3C1 (nuclear receptor subfamily 3 group C member 1): Ratio Potency (uM) 45.9218 uM
